Relations of Homo sapiens CYP3A7 in MSigDB transcription factor motif sets, through Pathway Commons

CYP3A7 has its expression controlled by ZEB1.